# ZNF517 (zinc finger protein 517)

Organism: Homo sapiens
Source: ChEA3 tissue library, upper GI
Content: genes co-expressed with the factor in samples of this tissue

Co-expressed genes (300):
SETP21, RP11-162P23.2, RP11-6B6.3, CMA1, RLIMP2, RP3-347M6.2, CBX3P1, CLIC4P1, EEF1A1P6, EEF1A1P33, BANF1P3, PIP5K1P1, HNRNPA1P72, RP11-509M23.1, CXorf65, OR5BE1P, SUMO2P16, RP1-206D15.5, RP11-554L12.2, ENSAP2, TMEM240, RPS7P13, KLHL10, MAP3K14, NF1P12,
OR5C1, CTD-2647E9.1, SLC25A5P2, XXBAC-BPG181M17.5, GS1-44D20.1, RP11-544O24.2, RP11-719K4.3, RP11-447H19.3, PPIHP1, MTCO1P14, RP11-10L12.2, RP11-613E4.5, RPL7P21, FKBP4P1, UPF3AP1, RP11-568G11.4, RPL14P5, KRTAP1-5, LIPN, C4orf50, PDSS1P1, SNX25P1, MAGEA2, CASZ1, BRD7P4,
NCAPGP1, XXBAC-B562F10.12, RP11-680G24.4, RP11-74E24.2, PPP1R26P1, MYH13, BLM, KRT8P11, RP11-1074O12.1, AC156455.2, EEF1A1P11, NAP1L1P1, TDRD10, NELFCD, IFIT5, RP11-475E11.9, RP4-566D2.1, CALM2P2, CXCR1, MAP1S, GPR17, CCNL1, QRFP, RTN4RL1, MAP2K4,
CDS2, RP11-44N17.2, ARPC3P1, FLJ42102, TCEAL6, ZHX3, RP1-13D10.3, RP11-561N12.6, UBE2NL, CCDC188, FCGR2A, RPL14P1, GPR156, SLC6A5, C1orf226, KCNAB1, RAB28P2, PPTC7, PAEP, RP11-529J17.3, KL, RAB28P3, ZNF833P, ALDOAP1, DGCR8,
EIF2S2P3, TNFSF13B, FGF10, FBXW2, IPO8P1, GPATCH3, RP11-288K12.1, AC026271.5, EFCC1, RPS10P3, RPL23AP73, OLFML1, ADCYAP1R1, NRBF2, CYP2D7, HNRNPA1P5, PRORSD1P, RP13-650G11.1, RP11-567O18.1, RP11-408P14.1, CFHR1, IL17RC, NPR2, RP11-129B9.1, TIGD4,
RP11-745A24.1, RP11-701H24.9, ARSI, LDHBP1, PNPLA5, RP1-22N22.1, PKN1, MIOS, RP11-307E17.11, BLTP3A, CYP3A7-CYP3A51P, DPP9, FOXO3B, SIAE, RP11-597D13.7, HEATR5A, OPN1SW, DUSP8, ABC7-42404400C24.1, RBMX, ARRDC2, AF131216.1, C6orf52, RPL3P5, NOP53,
PZP, RP4-657E11.10, TSBP1, RP11-561C5.4, PEX6, CSKMT, KLHL25, DNAJC22, ATAD5, A4GALT, TBC1D25, RP4-791K14.2, EEF1A1P14, RASSF3, CYP2D6, FAM3C2P, ANKRD33B, ABHD13, CA10, NOTO, MFSD1P1, TPI1P1, ACTN2, NRXN3, CFL1P7,
RP11-395C17.1, UQCRC2P1, TACR2, RP11-317B7.2, PLAAT5, AC126365.1, ATE1OSP, TRO, RSPO4, FOXI3, CD177P1, CDC5L, SLC25A5P3, NRL, EIF1P7, POM121L8P, CASP5, SCARA3, CTD-2207O23.12, ZBTB17, UBE4B, AC011530.4, ASB7, MEIS3P1, RPL35AP32,
ENTPD2, SLC26A3, RPL37P3, GDF5, DAQB-331I12.15, DOCK3, TM4SF19-DYNLT2B, IGF1R, GUCA2A, SDK1, DDX39B, RABGGTB, RP11-613H2.2, GAS7, SMPD2, SMYD1, ITFG2, FBXL14, RPS17P2, NOP58, STT3A, AC006335.11, PANX1, MTND2P16, SNHG32,
ELP1, ZGLP1, CXCL13, ASB5, MMD, SIGLEC1, RP13-582O9.6, SLFN12, DKC1, RP11-140L24.4, SHC3, RANBP1, PKN3, TNFSF12, GMPS, KLHDC7A, TM2D1, CYP4Z1, MAPK11, ADCY3, ETV7, SDAD1, NDST1, CHPF2, LLNLF-173C4.1,
PPM1L, HES7, FSD2, ZNF530, JAKMIP1, FGD6, C22orf23, MRPS12, AIDA, SHISA8, CDC42P6, LOXL4, PCDHGB1, RBMX2P1, C4B, CHRDL2, PNPLA6, ARHGAP35, AOX1, RP11-318A15.7, HDAC1P1, RP11-106E7.1, CSF1, KLRG1, ATP11A,
MIX23P3, KCTD7, SCAND3, NEK11, CTC1, TMC5, SMG1P4, MFHAS1, SLC39A7, FSCN2, RP5-837I24.1, HDAC3, SNAP47, EMC3-AS1, SETD7, RPL7P9, SETD3, AC241377.1, SEL1L, UBAP2, AC090498.1, GNL3, RP11-588L15.1, AC067945.3, SNW1
